Phenotype: bone mineralization involved in bone maturation
Species: Danio rerio
Database: ZFIN single-gene phenotypes, by affected structure or process
Description: The deposition of hydroxyapatite, involved in the progression of the skeleton from its formation to its mature state.
Identifier: GO:0035630
Parent terms: is a bone mineralization; part of ossification involved in bone maturation
Aspect: biological process

Genes whose perturbation gives this phenotype (1):
- col1a1a (collagen, type I, alpha 1a): (decreased rate) col1a1a<dc124/+> (AB) ZDB-PUB-180418-64
